microRNA set: GO0000922 spindle pole
Species: Rattus norvegicus
Database: miEAA, miRWalk GO mature

microRNAs (3):
rno-miR-31a-5p, rno-miR-1-3p, rno-miR-24-3p
